# GOBP_NEGATIVE_REGULATION_OF_SCHWANN_CELL_PROLIFERATION

Organism: Homo sapiens
Source: MSigDB 2026.2.Hs, GO biological process

negative regulation of Schwann cell proliferation

Members (6):
ASCL2, DICER1, RNF10, CERS2, SKI, SOX10

Exact source: GO:0010626
